Disease: Carcinoma of Endocrine Gland
Species: Homo sapiens
Database: DisGeNET, curated associations
UMLS: C1704374
Class: Neoplastic Process

Associated genes (15):
- RET (ret proto-oncogene): score 0.31; GENOMICS_ENGLAND; 0 papers
- CDKN1B (cyclin dependent kinase inhibitor 1B): score 0.30; GENOMICS_ENGLAND; 0 papers
- MAX (MYC associated transcriptional regulator X): score 0.30; GENOMICS_ENGLAND; 1 papers
- MEN1 (menin 1): score 0.30; GENOMICS_ENGLAND; 0 papers
- PRKAR1A (protein kinase cAMP-dependent type I regulatory subunit alpha): score 0.30; GENOMICS_ENGLAND; 0 papers
- PTEN (phosphatase and tensin homolog): score 0.30; GENOMICS_ENGLAND; 0 papers
- SDHB (succinate dehydrogenase complex iron sulfur subunit B): score 0.30; GENOMICS_ENGLAND; 0 papers
- SDHC (succinate dehydrogenase complex subunit C): score 0.30; GENOMICS_ENGLAND; 0 papers
- SDHD (succinate dehydrogenase complex subunit D): score 0.30; GENOMICS_ENGLAND; 0 papers
- TP53 (tumor protein p53): score 0.30; GENOMICS_ENGLAND; 0 papers
- VHL (von Hippel-Lindau tumor suppressor): score 0.30; GENOMICS_ENGLAND; 0 papers
- AIP (AHR interacting HSP90 co-chaperone): score 0.30; GENOMICS_ENGLAND; 0 papers
- SDHAF2 (succinate dehydrogenase complex assembly factor 2): score 0.30; GENOMICS_ENGLAND; 0 papers
- TMEM127 (transmembrane protein 127): score 0.30; GENOMICS_ENGLAND; 0 papers
- CDC73 (cell division cycle 73): score 0.30; GENOMICS_ENGLAND; 0 papers
